MAFG (MAF bZIP transcription factor G)
Homo sapiens, ChEA3, ARCHS4 co-expression library

Content: the 300 genes whose expression follows the factor's most closely across public RNA-seq samples

Co-expressed genes (300):
PLEKHM2, SRC, FBRS, PPIF, ATXN7L3, PPP6R1, CLCN7, RAB35, ARHGEF2, KLF16, U2AF2, LAMP1, MAFK, DOT1L, CHMP4B, SUPT6H, REXO1, B4GALT5, STRN4, SRXN1, RAPGEF1, ZNF598, CEBPB, PRRC2A, IRAK1,
ERF, UPF1, NACC1, MEF2D, SMG5, KDM5C, LRRC59, SLC4A2, INPPL1, ATP13A3, SZRD1, HDGF, MGAT4B, NFKB2, MYO9B, SCAF1, TFE3, GRINA, GTPBP2, VARS1, PIM3, HIRA, HNRNPL, BAG6, SMCR8,
EIF4G1, NPLOC4, AKT1S1, CARM1, DAZAP1, MAPKAPK2, ABCC1, UBE2Z, TMEM259, EHD1, FBXL19, LONP1, TMEM63B, CLUH, TAOK2, PPP1R9B, ATF4, INTS1, ARFGAP1, PPP1R12C, SDF4, WDR1, CIC, NELFB, NMTRS-TGA3-1,
IGHD1-1, IGHD1-14, IGHD1-20, IGHD1-26, IGHD1-7, IGHD1OR15-1A, IGHD1OR15-1B, IGHD2-21, IGHD4-11, IGHD4-17, IGHD4-23, IGHD4-4, IGHD4OR15-4A, IGHD4OR15-4B, IGHD5-12, IGHD5-18, IGHD5-24, IGHD5-5, IGHD5OR15-5A, IGHD5OR15-5B, IGHD6-13, IGHD6-19, IGHD6-25, IGHD6-6, IGHD7-27,
IGHVIII-22-2, TRBD1, TRDD1, TRDD2, TRDD3, TRIM60P10Y, PRKCSH, ELOCP4, ELF4, KRTAP5-14P, CTSZ, ACIN1, IGHD3OR15-3A, IGHD3OR15-3B, TRIM25, TSPY21P, HYOU1, GNA12, TRAF7, ELOCP13, DVL1, YWHAEP2, TLN1, GANAB, DNAJC5,
ZNF646, EMILIN2, ZDHHC5, MTND3P3, MAN2B1, ARHGDIA, YKT6, MOGS, ZMIZ2, TRIM28, GNB1, GATAD2A, IGHD2OR15-2A, IGHD2OR15-2B, TRIP10, SH3BP5L, SQSTM1, NCOR2, TNIP1, GRN, TSPY16P, KIFC3, ATXN2L, ZNF787, NFE2L1,
ANKRD52, ELOCP9, UBR4, INF2, CDY8P, AMPD3, PFKFB3, NOP9, STK40, ZNF865, SNX8, PRPF19, MTND3P20, HCFC1, SLC7A11, ELK1, LMNB2, CSNK1G2, NUCB1, CD68, SREBF2, HNRNPUL1, SIRPA, PKM, SF1,
SLC7A1, P4HB, SART1, SBNO2, SLC43A3, YBX1, ZFAND3, PIP5K1C, PTPN23, PCNX3, RANGAP1, CHPF2, OGFR, PHRF1, AP2A1, LARP1, NEURL4, PSAP, SLC6A6, SYMPK, MINK1, FAM168B, EHBP1L1, AP3D1, DNM2,
LZTS2, GSK3A, ARF3, SCRIB, POM121, RAB5C, FLNA, IGKV2D-36, PES1, SLC16A3, CAPN15, GCN1, MFN2, UBE2M, CENPB, MEPCE, PNPLA6, USP12, SBF1, KIAA0930, TSSK5P, STK11, FOSL2, PSMD3, FLII,
KMT2B, INCENP, PABPC4, MAP7D1, ABCD1, ATAD3A, GLYR1, ABL1, ZC3H7B, VPS37C, FURIN, PLAUR, TESK1, PKN1, ARHGEF11, ZDHHC8, PGD, NIBAN2, AHRR, CTDNEP1, TKT, PIEZO1, PATL1, BLTP2, SEC16A,
CREG1, CRIPTOP1, SETD1A, YWHAG, UBE2Q1, CIZ1, G6PD, MMP14, WDR81, CHERP, PLEKHO2, ACTN4, MSC, LENG8, MTPN, LHFPL2, GRAMD1A, IL1B, TXNRD1, ANAPC2, TTYH3, TPD52L2, LASP1, SRF, ELOCP10,
ELOCP34, BRK1P2, PI4K2A, OSGIN1, SF3A1, BAX, KHSRP, USP9YP24, ITGB5, MYH9, TOR4A, RAVER1, EEF2, PTPN1, GSR, RCC2, SLC1A5, PACSIN2, CTSL, FERMT3, AP1B1, MGAT1, CLASRP, HMOX1, APH1A
